NADK2 (Homo sapiens): relations recorded in MSigDB transcription factor motif sets

NADK2 has its expression controlled by AHR; MAX; MYC; MYOD1; REPIN1; SP1; TCF3; TFAP4.